Organism: Rattus norvegicus
Source: Alliance of Genome Resources disease annotations
Evidence codes: IEA electronic annotation

Associated genes (1):
- Hibch (3-hydroxyisobutyryl-CoA hydrolase): implicated via orthology, IEA based on HIBCH (Hsa)

Disease: 3-hydroxyisobutryl-CoA hydrolase deficiency
An amino acid metabolic disorder characterized by severely delayed psychomotor development, neurodegeneration, increased lactic acid, and brain lesions in the basal ganglia that has material basis in homozygous or compound heterozygous mutation in the HIBCH gene on chromosome 2q32.
Identifier: DOID:0060949
Synonyms: 3-hydroxyisobutyryl-CoA hydrolase deficiency; Beta-Hydroxyisobutyryl CoA Deacylase Deficiency; HIBCHD; HIBCH Deficiency; Methacrylic Acid Toxicity; Methacrylic Aciduria
Parent terms: is a autosomal recessive disease; is a Multiple Abnormalities; is a amino acid metabolic disorder
